# positive regulation of insulin receptor signaling pathway

Organism: Homo sapiens
Source: Harmonizome dataset GO Biological Process Annotations 2023
Set type: biological process
Association: gene-biological process associations from curated gene annotations
Measurement: association by literature curation

Any process that increases the frequency, rate or extent of insulin receptor signaling. (Gene Ontology, GO_0046628)

Genes (13):
SNX5, GKAP1, PTPN11, SORL1, PRKCZ, ZBTB7B, ERFE, C1QTNF12, IRS1, SORBS1, IGF2, INS, SIRT1

Link: http://amigo.geneontology.org/amigo/term/GO_0046628
